Transcription factor: ZNF804B (zinc finger protein 804B)
Species: Homo sapiens
Database: ChEA3 tissue library, other lower GI
Content: genes co-expressed with the factor in samples of this tissue

Co-expressed genes (300):
TEX47, PAICSP4, RP11-424I3.1, OR5P2, PPP1R3A, AP000857.2, SOX21, LHX8, PAX9, SOX2, TMPRSS11A, OR5E1P, RPL18AP14, OR5P3, DPPA2P1, MTND4LP9, OR5P4P, GRHL3, DUTP3, HNRNPCP6, FBN2, TXNP5, CAPNS2, IL1RAPL2, USP9YP28,
ANKRD20A10P, AGKP1, CTB-56J15.1, LDHAL6DP, IBSP, RP11-292B8.2, RPS3AP42, TEX15, GPR87, YWHAQP9, RP11-119H12.4, VN1R76P, OFD1P4Y, RANP2, TBX5, RBM17P3, TP63, PTPRZ1, CAPNS1P1, COL21A1, TATDN2P3, GPR139, RBM17P2, SLITRK6, NDUFB4P2,
OR52E7P, FAT3, SDAD1P4, DRD1, DNAJA1P4, PSMA6P1, HINT2P1, NFU1P2, CDY4P, RP1-62D2.4, RP11-656G20.1, IL1RAPL1, RP11-232D9.4, RP6-60B16.1, AC002127.2, CFL1P7, RP11-479F13.1, GABRA1, RP11-119H12.3, RP11-160H12.3, DMRTA2, ST13P16, RP11-556O9.3, NWD2, RP11-169K19.1,
SGO1P1, SNX2P2, CTC-830E23.1, RP11-777B9.1, RP11-777B9.5, GOT2P1, AC005307.3, SERPINE4P, OVCH2, RP11-111A24.2, EIF4A1P12, CTD-2530H12.5, RP11-576C2.1, LRRTM3, RARB, FAT4, AC098592.7, CTD-2146O16.1, RP1-106C24.1, OR5P1P, RAD51AP2, FOXP2, RPL17P19, OXGR1, KRT4,
RP11-673D15.8, SEPTIN14P12, PDE5A, ZNF385D, RP11-311B14.1, MTND6P32, GFRA1, NKX6-1, HNRNPA1P72, LUZP2, RP11-87N24.1, CENPUP2, ACTR6P1, AC019070.1, SH3GL3, RP11-5N19.3, PSMA6P4, KIAA0408, SCN7A, NEUROD4, RP11-526I8.2, SLC66A2P1, NDUFB11P1, PKP1, EFL1P1,
ARPP21, NEK4P1, SRY, ZNF285CP, TBX18, LSM1P1, MTCYBP32, ALK, MEOX2, AC133141.1, CNTNAP4, RP11-209D20.2, SCEL, H1-6, ZMAT4, STOX2, FAM47A, RBMS3, BMP15, RPS15AP3, ELF5, CNTNAP2, RBM17P1, RP11-491H9.3, SLC5A7,
CADM2, SEMA3C, KCNT2, MAGEE2, MTCYBP2, HAUS1P3, R3HDM2P1, HADHAP1, RPL23AP33, RP11-618N24.1, SNRPGP1, RP11-415D17.1, HS3ST5, RP11-484D4.3, RP11-753G20.2, RP11-342L8.2, RP11-395M19.1, RP11-459D20.1, GABRB2, NRXN1, ZNF804A, KCNH8, GRIK3, FRMPD4, TMEFF2,
PCDH18, HIGD1AP17, NUDT19P4, RP11-17G11.1, FBN1, MTND1P6, GAPDHP55, HAPLN1, RP11-261B23.2, NRK, AC021876.4, EGFEM1P, PLAG1, RP11-1008M1.1, CDK6, NEXMIF, PEG3, DSCAM, NPM1P8, RNF11P2, SLITRK5, CTD-2339M3.1, SORCS3, DUTP2, RP11-345E19.2,
MAPK10, RBM22P1, ASCL1, GPR22, HS6ST2, PGAM1P9, RPL21P109, CTD-2566J3.2, RP11-211N8.6, OGN, RP11-762B21.5, RP11-797J4.1, RP11-381E24.4, RP5-1173P7.1, CA10, UTY, MDGA2, ELAVL2, HDAC1P1, ACTR3BP4, SPARCL1, SHH, HMGCLL1, AMELX, CISD1P1,
CTC-303L1.1, RPE65, RP11-328J14.2, KCNQ5, AC009474.1, ZEB2, NLGN4Y, MESTP4, RP11-90E9.1, RP11-638L3.2, MTND1P24, MEIS2, ITGA8, RP11-211A18.1, AGTR2, IRS4, SSBP2, ADGRL2, RAB9B, WDR49, CNTNAP3B, ANOS1, THAP12P4, SLITRK1, PKIA,
RPA2P1, ANK2, HMGB1P28, CNMD, RP11-272L13.4, RP11-713H12.2, CTD-2266L18.1, NTRK2, LIFR, USP9Y, CDH26, RP11-353J17.3, PAX1, RP11-75A9.1, SLC35F1, PDE1C, RP11-351O1.3, EPHA3, SOX11, RP13-395E19.4, JAKMIP2, PPP1R12A, ARL2BPP5, TMEM178B, BNC2,
TAS2R50, RP11-111A24.1, GABRB1, SCAND3P1, NMTRQ-TTG12-1, RP11-707M1.1, TAS2R43, GS1-165B14.2, RP11-365D23.2, BRCA2, PATE3, RALGPS2, HNRNPA1P29, GLYATL1P2, CTD-2265D6.2, ADGRL3, DLG2, ELAVL4, MTRNR2L11, KCTD10P1, OR10A3, ANXA1, KITLG, CTNNA3, TMSB4Y
